protein localization to synapse (GO:0035418)
Caenorhabditis elegans, WormEnrichr library GO Biological Process GeneRIF

Set type: genes linked to the term through PubMed papers that mention both

Genes (58):
- ptrn-1 (Patronin (microtubule-binding protein) homolog)
- abi-1 (SH3 domain-containing protein)
- pmk-3 (Mitogen-activated protein kinase pmk-3;mitogen-activated protein kinase)
- hsp-1 (Heat shock protein hsp-1)
- magi-1 (Guanylate kinase;Membrane-associated guanylate kinase, WW and PDZ domain-containing protein 2;PDZ domain-containing protein)
- rpm-1 (E3 ubiquitin-protein ligase rpm-1)
- vab-10 (Calponin-homology (CH) domain-containing protein;GAR domain-containing protein;Microtubule-actin cross-linking factor 1;Nesprin-1;Spectrin beta chain)
- unc-9 (Innexin;Innexin unc-9)
- cmk-1 (Calcium/calmodulin-dependent protein kinase type 1)
- unc-41 (Putative stoned B-like protein)
- syg-1 (Ig-like domain-containing protein;Synaptogenesis protein syg-1)
- strd-1 (STE20-related kinase adapter protein strd-1)
- daf-6 (SSD domain-containing protein)
- unc-5 (Netrin receptor unc-5)
- unc-80 (Protein unc-80)
- unc-77 (Sodium leak channel NALCN)
- atg-9 (Autophagy-related protein 9)
- unc-16 (JNK-interacting protein)
- unc-7 (Innexin;Innexin unc-7)
- unc-6 (Netrin unc-6)
- rab-3 (Ras-related protein Rab-3)
- ttx-7 (Inositol monophosphatase ttx-7)
- slo-1 (BK channel;Calcium-activated potassium channel slo-1)
- dyb-1 (Dystrobrevin-1)
- glr-1 (Glutamate receptor 1)
- arl-8 (ADP-ribosylation factor-like protein 8B)
- unc-13 (Phorbol ester/diacylglycerol-binding protein unc-13;Protein kinase C)
- ptp-3 (Tyrosine-protein phosphatase Lar-like;protein-tyrosine-phosphatase)
- dat-1 (Sodium-dependent dopamine transporter)
- lin-10 (Protein lin-10)
- sphk-1 (Sphingosine kinase 1)
- ctn-1 (Alpha-catulin)
- glr-2 (Glutamate receptor 2)
- syg-2 (Nephrin;Synaptogenesis protein syg-2)
- lrk-1 (Leucine-rich repeat serine/threonine-protein kinase 1)
- uev-1 (Ubiquitin-conjugating enzyme E2 )
- elks-1 (ELKS/RAB6-interacting/CAST family member 2)
- sad-1 (Serine/threonine kinase SAD-1)
- cho-1 (High-affinity choline transporter 1)
- pde-4 (Phosphodiesterase;putative 3',5'-cyclic-AMP phosphodiesterase pde-4)
- unc-23 (BAG domain-containing protein)
- sol-1 (Suppressor of lurcher protein 1)
- unc-14 (RUN domain-containing protein)
- mig-10 (Abnormal cell migration protein 10)
- unc-104 (Kinesin-like protein unc-104)
- nca-2 (Ion transport domain-containing protein)
- lit-1 (Serine/threonine kinase NLK)
- myrf-1 (Myelin regulatory factor homolog 1, N-terminal)
- cul-3 (Cullin family profile domain-containing protein;Cullin neddylation domain-containing protein;Cullin-3)
- gar-3 (Muscarinic acetylcholine receptor gar-3)
- myrf-2 (Myelin regulatory factor homolog 2, N-terminal)
- Y105E8B.7 (YEATS domain-containing protein)
- eff-1 (Protein kinase domain-containing protein)
- eat-2 (Neuronal acetylcholine receptor subunit eat-2)
- snf-11 (Transporter)
- kel-8 (BACK domain-containing protein;BTB domain-containing protein;Kelch-like protein 8)
- unc-2 (Voltage-dependent calcium channel type A subunit alpha-1)
- snt-1 (C2 domain-containing protein;Synaptotagmin-1)
